Organism: Gallus gallus
Source: miRDB v6.0
Method: targets predicted by MirTarget, scored from 50 to 100; a score above 80 is most likely real

Predicted targets, score 80 to 90 (96):
ABI1, ACVR1C, ADAMTS5, ADARB2, AGA, ANKRD50, APLP2, APPL1, ARHGAP17, BEND6, CACNA1D, CDK17, CERT1, CFAP58, CLDN18, DAAM2, DACH1, DISC1, DMRT2, DNAAF9, DR1, DUSP19, DYNC1LI2, EMB, ENOX2,
EPAS1, EPSTI1, ERMP1, FAM177A1, FLRT2, GATM, GDF9, GPR63, GRK5, HMGB1, IARS, IDNK, IGF2, IL18RAP, IMPAD1, ITGA8, KMT2C, LEPROT, LGR5, LNX1, LOC427010, LRRC32, LRRC49, MAPK10, MLK4,
MLLT1, MRRF, NAPB, NDUFB9, NOVA1, NR2C2, NRG3, NSUN3, PANK3, PAPD7, PCDH9, PDE8B, PHACTR2, PLPP1, PTPN3, PUM1, RBM33, RBPJ, RHOH, RNF141, RPS6KA5, SDR42E2B, SERINC5, SFT2D2, SLC30A9,
SLC38A9, SLC9A2, SLITRK1, SMIM8, SNAI2, SQLE, SRRD, STK11, STK39, SUCO, TEX10, TIAL1, TMEM163, TNFAIP8L3, USP40, WDR43, XKR6, YTHDF3, ZBTB2, ZBTB20, ZFYVE9

Predicted targets, score 90 to 100 (49):
ADD3, ANKDD1B, AP1AR, CCNT2, CLDND1, CROT, CSNK1G1, DBR1, DDX43, EIF4A3, EPB41L1, EPC2, FMR1, FNIP2, GDI1, HECW2, HNRNPH1, IL33R, LOC420486, LOC428250, MAT2B, MFSD11, NAPEPLD, NAT8L, NIPSNAP2,
NUDT4, OTX2, PARP11, PCSK2, PLCXD2, POU2F1, PPA2, PROX1, PRPH2L, RABGAP1L, SARAF, SLC6A11, STIM2, TAFA2, TEAD1, TECRL, THBS4, TPPP, TRPM7, TTLL1, USP15, VSTM2A, XPO1, ZNF280D

Transcript models since retired from RefSeq, score 80 or more (120):
XM_003641234 XM_003641730 XM_003642995 XM_004935074 XM_004935380 XM_004936027 XM_004937341 XM_004937342 XM_004937722 XM_004937723 XM_004937725 XM_004937731 XM_004938021 XM_004938654 XM_004945256 XM_015275234 XM_015277237 XM_015277379 XM_015277572 XM_015277634 XM_015277635 XM_015277636 XM_015278653 XM_015278850 XM_015278856
XM_015278857 XM_015280621 XM_015280783 XM_015281222 XM_015281223 XM_015281224 XM_015281226 XM_015281227 XM_015281228 XM_015281229 XM_015281230 XM_015282279 XM_015282284 XM_015282285 XM_015283621 XM_015283801 XM_015283803 XM_015283863 XM_015284891 XM_015284892 XM_015285528 XM_015285529 XM_015285530 XM_015285605 XM_015285719
XM_015286046 XM_015286976 XM_015286977 XM_015287112 XM_015287355 XM_015288398 XM_015288634 XM_015288709 XM_015288794 XM_015288799 XM_015288805 XM_015288813 XM_015288984 XM_015289068 XM_015289072 XM_015289101 XM_015289112 XM_015289489 XM_015290300 XM_015290301 XM_015290302 XM_015290685 XM_015291028 XM_015291310 XM_015291975
XM_015292975 XM_015292976 XM_015292977 XM_015292978 XM_015292979 XM_015292980 XM_015292981 XM_015292982 XM_015292983 XM_015292984 XM_015292985 XM_015292986 XM_015292988 XM_015292989 XM_015292990 XM_015292991 XM_015292992 XM_015292993 XM_015292994 XM_015292997 XM_015292999 XM_015293000 XM_015293002 XM_015293005 XM_015293481
XM_015293507 XM_015293616 XM_015293722 XM_015293723 XM_015293725 XM_015293726 XM_015293730 XM_015295291 XM_015295985 XM_015296226 XM_015296227 XM_015296236 XM_015296683 XM_015296684 XM_015296685 XM_015301032 XM_415936 XM_418070 XM_419968 XM_425704

microRNA: gga-miR-1550-3p
